Organism: Homo sapiens
Source: Harmonizome dataset Sanger Dependency Map Cancer Cell Line Proteomics
Set type: cell line
Association: gene-cell line associations by differential expression of genes across cell lines
Measurement: protein expression by mass spectrometry

Higher abundance (98):
CWC25 MAP4K5 MEX3B QSER1 TM9SF2 CETN3 VMA12 DLD AHSG BAIAP2L1 JAG1 MMP7 GFER KCMF1 TMEM123 ARMC10 PAF1 PLIN2 NBR1 EXOSC2 KNOP1 SNAPC4 SYNE1 PHRF1 RFFL
VCPIP1 MRPL45 ITGA2 MOCS3 PUS7 HLA-H ALB PDCD6 COL3A1 CSNK1D HGFAC ACSL5 PRKCD MIEN1 SEMA3C WDR55 APOB APOL2 ANTXR2 HEATR3 RSRC1 FIS1 SLCO4A1 YME1L1 MCAT
UXS1 FKBP10 HID1 POLDIP2 VN1R110P DDX52 HMOX2 BEX4 EPHB4 SNRNP27 RAB30 SUPT6H CYB5B RNF149 PLD2 NUFIP2 CUX1 DIDO1 CDC73 ADAM9 TELO2 TYSND1 HMGA1 MSL1 PHLDB2
PPP4C POP7 MEPCE SERF2 ADGRF1 TGM3 RABGAP1L ITFG1 TFIP11 KEAP1 TES MET APLP2 CDK12 DHRS9 AKAP1 CPSF7 RBM27 CIB1 SLC12A9 MGME1 SHROOM3 NOP9

Lower abundance (99):
- LOC101928236 (uncharacterized LOC101928236)
- XPO1 (exportin 1)
- PTK2B (protein tyrosine kinase 2 beta)
- PHC2 (polyhomeotic homolog 2)
- EEFSEC (eukaryotic elongation factor, selenocysteine-tRNA specific)
- PFAS (phosphoribosylformylglycinamidine synthase)
- GINS1 (GINS complex subunit 1)
- ATP8B1 (ATPase phospholipid transporting 8B1)
- FAM32A (family with sequence similarity 32 member A)
- BCKDHB (branched chain keto acid dehydrogenase E1 subunit beta)
- MRPL51 (mitochondrial ribosomal protein L51)
- GNB1 (G protein subunit beta 1)
- NFIB (nuclear factor I B)
- NTF3 (neurotrophin 3)
- PLEKHA4 (pleckstrin homology domain containing A4)
- RHOD (ras homolog family member D)
- SYNGR1 (synaptogyrin 1)
- BCAM (basal cell adhesion molecule (Lutheran blood group))
- MED30 (mediator complex subunit 30)
- DNM1L (dynamin 1L)
- VEZF1 (vascular endothelial zinc finger 1)
- GET4 (guided entry of tail-anchored proteins factor 4)
- ETFA (electron transfer flavoprotein subunit alpha)
- PLAA (phospholipase A2 activating protein)
- GSTA3 (glutathione S-transferase alpha 3)
- NCKIPSD (NCK interacting protein with SH3 domain)
- SETD3 (SET domain containing 3, actin N3(tau)-histidine methyltransferase)
- BNIP3L (BCL2 interacting protein 3 like)
- PARD3B (par-3 family cell polarity regulator beta)
- SUPT4H1 (SPT4 homolog, DSIF elongation factor subunit)
- GABPA (GA binding protein transcription factor subunit alpha)
- PPP3CA (protein phosphatase 3 catalytic subunit alpha)
- CNN3 (calponin 3)
- CPVL (carboxypeptidase vitellogenic like)
- MAP1S (microtubule associated protein 1S)
- PALLD (palladin, cytoskeletal associated protein)
- LSM14A (LSM14A mRNA processing body assembly factor)
- PEF1 (penta-EF-hand domain containing 1)
- AFG2A (AAA ATPase AFG2A)
- SUMO2 (small ubiquitin like modifier 2)
- WRAP53 (WD repeat containing antisense to TP53)
- TRIP4 (thyroid hormone receptor interactor 4)
- KLC3 (kinesin light chain 3)
- RAB34 (RAB34, member RAS oncogene family)
- GUSB (glucuronidase beta)
- PPP6C (protein phosphatase 6 catalytic subunit)
- TBC1D15 (TBC1 domain family member 15)
- OPLAH (5-oxoprolinase, ATP-hydrolysing)
- PPM1D (protein phosphatase, Mg2+/Mn2+ dependent 1D)
- ASPM (assembly factor for spindle microtubules)
- CALD1 (caldesmon 1)
- ACTA2 (actin alpha 2, smooth muscle)
- BOLA3 (bolA family member 3)
- SMG5 (SMG5 nonsense mediated mRNA decay factor)
- UNC119B (unc-119 lipid binding chaperone B)
- ZC3H6 (zinc finger CCCH-type containing 6)
- UBE2O (ubiquitin conjugating enzyme E2 O)
- JADE2 (jade family PHD finger 2)
- SCFD2 (sec1 family domain containing 2)
- SHTN1 (shootin 1)
- PTRHD1 (peptidyl-tRNA hydrolase domain containing 1)
- LAS1L (LAS1 like ribosome biogenesis factor)
- PHGDH (phosphoglycerate dehydrogenase)
- NECAP1 (NECAP endocytosis associated 1)
- ABCA7 (ATP binding cassette subfamily A member 7)
- STK24 (serine/threonine kinase 24)
- LZIC (leucine zipper and CTNNBIP1 domain containing)
- HMGB2 (high mobility group box 2)
- RPE (ribulose-5-phosphate-3-epimerase)
- CAPZA1 (capping actin protein of muscle Z-line subunit alpha 1)
- SZRD1 (SUZ RNA binding domain containing 1)
- GEMIN2 (gem nuclear organelle associated protein 2)
- RPL36 (ribosomal protein L36)
- PRMT6 (protein arginine methyltransferase 6)
- SRSF4 (serine and arginine rich splicing factor 4)
- SCLY (selenocysteine lyase)
- EIF2B2 (eukaryotic translation initiation factor 2B subunit beta)
- RNGTT (RNA guanylyltransferase and 5'-phosphatase)
- IMPA1 (inositol monophosphatase 1)
- NUDCD3 (NudC domain containing 3)
- HIPK2 (homeodomain interacting protein kinase 2)
- GPX8 (glutathione peroxidase 8 (putative))
- YRDC (yrdC N6-threonylcarbamoyltransferase domain containing)
- ATP6V1D (ATPase H+ transporting V1 subunit D)
- TGFB1I1 (transforming growth factor beta 1 induced transcript 1)
- KIF3B (kinesin family member 3B)
- CDK9 (cyclin dependent kinase 9)
- CYP2S1 (cytochrome P450 family 2 subfamily S member 1)
- SOWAHC (sosondowah ankyrin repeat domain family member C)
- RPL18A (ribosomal protein L18a)
- GPRC5C (G protein-coupled receptor class C group 5 member C)
- HELZ (helicase with zinc finger)
- AKR7A2 (aldo-keto reductase family 7 member A2)
- USP37 (ubiquitin specific peptidase 37)
- SHC1 (SHC adaptor protein 1)
- PKP1 (plakophilin 1)
- APOOL (apolipoprotein O like)
- RAB12 (RAB12, member RAS oncogene family)
- POLR3C (RNA polymerase III subunit C)

Gene list: OE33
Link: https://cellmodelpassports.sanger.ac.uk/passports/SIDM00477
